Leprosy, Lepromatous
Homo sapiens, DisGeNET, all sources

UMLS: C0023348
Class: Disease or Syndrome

Score below 0.1, mostly text-mined (94):
- IL10 (interleukin 10)
- TLR2 (toll like receptor 2)
- TNF (tumor necrosis factor)
- HLA-DRB1 (major histocompatibility complex, class II, DR beta 1)
- RBM45 (RNA binding motif protein 45)
- IFNG (interferon gamma)
- IL17A (interleukin 17A)
- CD40 (CD40 molecule)
- CD40LG (CD40 ligand)
- GEM (GTP binding protein overexpressed in skeletal muscle)
- ICAM1 (intercellular adhesion molecule 1)
- IFNGR1 (interferon gamma receptor 1)
- IL1B (interleukin 1 beta)
- IL6 (interleukin 6)
- KIR3DL1 (killer cell immunoglobulin like receptor, three Ig domains and long cytoplasmic tail 1)
- MBL2 (mannose binding lectin 2)
- VDR (vitamin D receptor)
- CD163 (CD163 molecule)
- FOXP3 (forkhead box P3)
- PLIN2 (perilipin 2)
- ANXA6 (annexin A6)
- ARG1 (arginase 1)
- CASP1 (caspase 1)
- CD1D (CD1d molecule)
- CD28 (CD28 molecule)
- CD80 (CD80 molecule)
- CD68 (CD68 molecule)
- CD74 (CD74 molecule)
- CTLA4 (cytotoxic T-lymphocyte associated protein 4)
- DEFB1 (defensin beta 1)
- DPEP1 (dipeptidase 1)
- FCN1 (ficolin 1)
- FLNA (filamin A)
- HLA-DQA1 (major histocompatibility complex, class II, DQ alpha 1)
- HMOX1 (heme oxygenase 1)
- HP (haptoglobin)
- HSPA5 (heat shock protein family A (Hsp70) member 5)
- ICAM2 (intercellular adhesion molecule 2)
- IL1R1 (interleukin 1 receptor type 1)
- IL2RA (interleukin 2 receptor subunit alpha)
- IL9 (interleukin 9)
- IL12B (interleukin 12B)
- IL12RB1 (interleukin 12 receptor subunit beta 1)
- IL12RB2 (interleukin 12 receptor subunit beta 2)
- IL13 (interleukin 13)
- IL18 (interleukin 18)
- ISG20 (interferon stimulated exonuclease gene 20)
- KIR2DL1 (killer cell immunoglobulin like receptor, two Ig domains and long cytoplasmic tail 1)
- KIR2DL2 (killer cell immunoglobulin like receptor, two Ig domains and long cytoplasmic tail 2)
- KIR2DS1 (killer cell immunoglobulin like receptor, two Ig domains and short cytoplasmic tail 1)
- KIR2DS3 (killer cell immunoglobulin like receptor, two Ig domains and short cytoplasmic tail 3)
- RPSA (ribosomal protein SA)
- LRP1 (LDL receptor related protein 1)
- MEFV (MEFV innate immunity regulator, pyrin)
- MIF (macrophage migration inhibitory factor)
- NGF (nerve growth factor)
- NGFR (nerve growth factor receptor)
- OMD (osteomodulin)
- PLIN1 (perilipin 1)
- MAPK1 (mitogen-activated protein kinase 1)
- PSMD7 (proteasome 26S subunit, non-ATPase 7)
- CCL17 (C-C motif chemokine ligand 17)
- CCL18 (C-C motif chemokine ligand 18)
- SELE (selectin E)
- SLAMF1 (signaling lymphocytic activation molecule family member 1)
- SOX9 (SRY-box transcription factor 9)
- TFRC (transferrin receptor)
- TSC1 (TSC complex subunit 1)
- TSC2 (TSC complex subunit 2)
- VCAM1 (vascular cell adhesion molecule 1)
- CNBP (CCHC-type zinc finger nucleic acid binding protein)
- TP63 (tumor protein p63)
- ARHGEF2 (Rho/Rac guanine nucleotide exchange factor 2)
- EIF2AK3 (eukaryotic translation initiation factor 2 alpha kinase 3)
- SRA1 (steroid receptor RNA activator 1)
- RABEPK (Rab9 effector protein with kelch motifs)
- LANCL1 (LanC like glutathione S-transferase 1)
- C1D (C1D nuclear receptor corepressor)
- CHERP (calcium homeostasis endoplasmic reticulum protein)
- MASP2 (MBL associated serine protease 2)
- EBNA1BP2 (EBNA1 binding protein 2)
- NLRP1 (NLR family pyrin domain containing 1)
- ATF6 (activating transcription factor 6)
- CYFIP1 (cytoplasmic FMR1 interacting protein 1)
- IL37 (interleukin 37)
- MBL3P (mannose-binding lectin family member 3, pseudogene)
- IL23A (interleukin 23 subunit alpha)
- SCAF1 (SR-related CTD associated factor 1)
- UBASH3B (ubiquitin associated and SH3 domain containing B)
- NLRP3 (NLR family pyrin domain containing 3)
- MIF-AS1 (MIF antisense RNA 1)
- ARMH1 (armadillo like helical domain containing 1)
- KIR2DS2 (killer cell immunoglobulin like receptor, two Ig domains and short cytoplasmic tail 2)
- H3P28 (H3 histone pseudogene 28)
